Organism: Homo sapiens
Source: Enrichr library Rare Diseases AutoRIF ARCHS4 Predictions
Set type: genes associated with a disease
Resource: https://amp.pharm.mssm.edu/geneshot/

Genes (200):
TPM4, KCNAB2, RASAL3, ARPC5, CAPZB, RFLNB, RASSF1, GRAP, DOCK2, CDC42SE2, OLFML3, HCLS1, ITM2B, RAC2, PTGS1, TBC1D10C, CARD8, TPP1, RAB37, ANXA6, ZAP70, NFE2, MFNG, FKBP1A, ARHGAP25,
PCDH12, JAK3, PLXND1, NRROS, CMTM6, CHST11, TMSB4X, ZYX, DAZAP2, TRAPPC1, FERMT3, TRBC2, VAMP5, ARHGEF3, RASGRP2, PTPRCAP, IL2RG, LAPTM5, SCARF1, RASSF5, TSPAN32, ARHGAP31, ANTXR2, LIMS1, GMFG,
MAX, RP11-488L18.4, DLL4, PLCB2, SUSD6, TMEM204, MYO1G, SH3BGRL, PTPN7, ERAP1, TLN1, RGL4, GLIPR1, TRIR, SASH3, CD52, HLA-A, CELF2, PSTPIP2, VIM, CD93, ARHGEF2, CTSA, GNAI2, ILK,
TIE1, ACTR2, SH3BGRL3, NCOA4, COL4A2, LCP2, SIPA1, PBXIP1, ELF1, ANKRD28, HLA-E, ITGAL, FLI1, GNA15, SEPTIN1, S1PR1, ABI1, TMC8, LGALS9, CDC42, RASA3, ESAM, CDH5, WAS, RIN3,
GRAP2, NUMB, ARHGEF6, ATP2B4, PIP4K2A, STIM1, WDR1, TAGLN2, SELPLG, ITGA9, DOK2, CD244, CCND3, ICAM2, UNC13D, SMIM3, TGFB1, PEAR1, CORO1A, ADGRL4, P2RY8, ARHGAP4, LRRC8C, CD3E, GPSM3,
NCKAP1L, ELK3, SEPTIN6, PPP1R9B, PPP1R18, PARVG, HSH2D, ARPC4, SH3TC1, ARHGAP30, MACROH2A1, TPM3, SH2D3C, ARHGEF1, ETS1, IFI16, ARPC1B, SELL, RHOA, PPM1F, ACTR3, B2M, INPP5D, PECAM1, RP11-550F7.1,
CARD19, YPEL5, ROBO4, PFN1, CAVIN1, ARHGAP45, TBXAS1, ESYT1, P2RX1, ZFP36L2, CASP4, CORO7, CD53, NCF4, MBNL1, ETV6, VSIR, EGFL7, ICAM3, AFAP1L1, ARHGDIB, OSTF1, WIPF1, TRAF3IP3, GIMAP7,
LCP1, RAB8A, RCSD1, ARRB1, LIMD2, LSP1, C11orf21, RSU1, UBA7, BCL6B, CFL1, SH2B3, ARL6IP5, IL16, ARPC2, EMP3, STING1, MYH9, SUN2, BIN2, SPN, FMNL1, PRKCH, GIT2, PTPN6

Gene list: Infantile digital fibromatosis
